Organism: Gallus gallus
Source: Gene Ontology annotations
Aspect: biological process
Evidence codes: IEA electronic annotation

Genes annotated directly (1):
- CD81 (CD81 molecule): involved in, IEA

GO term: CD4-positive, alpha-beta T cell costimulation
The process of providing, via surface-bound receptor-ligand pairs, a second, antigen-independent, signal in addition to that provided by the T cell receptor to augment CD4-positive, alpha-beta T cell activation.
Identifier: GO:0035783
Synonyms: CD4-positive, alpha beta T cell costimulation
Parent terms: is a T cell costimulation; is a positive regulation of CD4-positive, alpha-beta T cell activation
